# negative regulation of DNA-binding transcription factor activity (GO:0043433)

Organism: Danio rerio
Source: FishEnrichr library GO Biological Process GeneRIF Predicted zscore
Set type: genes predicted for the term from their co-expression with genes already linked to it

Genes (75):
ackr3b, ajuba, akt2, alcamb, amotl2a, apela, arf1, bmp2b, cd2ap, cdc25b, cemip2, chd8, ctnna1, cyp26a1, dld, dlx3b, dusp6, dvl2, ehd1b, elavl1a, elovl7b, ephb4b, esco2, etv4, fbl,
fgfr1a, ftr82, gpc4, grhl1, gspt1l, hcfc1a, hdac1, heatr1, her1, id1, inppl1a, irx7, ism1, jupa, klf17, krt8, metap2b, mxtx2, ncaph, net1, nolc1, nop10, pard6gb, pcna, pes1,
plxnb2a.1, polr1c, prpf8, ptbp1a, rarab, ror2, ruvbl2, sae1, selenoh, slc16a1b, slc43a1a, smad5, smarca4a, smo, snai1a, snu13b, ssrp1a, sulf1, tdgf1, tmprss4a, vangl2, wee1, wls, wnt5b, ybx1
